Organism: Saccharomyces cerevisiae S288C
Source: Saccharomyces Genome Database phenotype annotations

Genes whose perturbation gives this phenotype (1):
- LAS1 (rRNA-processing protein LAS1): conditional, classical genetics, elevated temperature (37°C) PMID:22083961

Phenotype: cell cycle progression through the G1/S phase transition: absent
Progression of cells from G1 phase to S phase of the mitotic cell cycle.
